CCDC17 (coiled-coil domain containing 17)
Homo sapiens, ChEA3 tissue library, hematopoietic

Content: genes co-expressed with the factor in samples of this tissue

Co-expressed genes (300):
RP11-646J21.7, DDX41, GALNT12, OCRL, NAP1L4P1, CRIPAK, YES1P1, ZNF417, GRIPAP1, MTCO2P11, TEAD3, BX842568.4, WDR5B, TMEM138, CRACR2B, NAF1, INVS, SNAPC4, RP11-530N7.2, MAPK11, TANC1, PEX19, RP11-810K23.10, MTND4P34, PRKCA,
OAT, RPS17P8, CCZ1, FNDC3A, PIDD1, NYX, LUZP1, RP11-807H22.5, GDF2, RCC1, SULF2, BSDC1, RPL13AP5, PITPNA, AMMECR1L, RPS3AP12, LRP8, CTD-2116N17.1, LUC7L, GOLGA8T, PLB1, LOC102724594, LSMEM2, KIAA2013, SNX18P3,
LMNTD1, IL31RA, TIMM23, FXYD3, TFF2, AF186192.5, LRRC10, PKP4, KIAA0825, GALT, RP11-530A18.1, CADM3, GNPATP, IKBKB, CHMP3, SEMA6D, GINM1, GTPBP4, CTB-50L17.14, B3GNTL1P2, PLXNB1, UPF1, MBD3, MZF1, RNLS,
DNAAF2, BLTP1, SLC2A5, SLTM, RP11-97O12.3, ZWINT, CYCSP32, PAQR7, FAM110C, CTD-2568A17.1, PHF14, MCRIP1, RP4-744I24.4, MOV10, GPATCH2, RP11-30P6.1, RP11-467P22.5, RPL39P, GALR3, ZNF92, RP11-408I18.9, NUP54, LY6K, RNF216, AC005086.2,
USP14, AC243687.1, VRK1, ZAN, CTNNA2, AC016142.1, AC104981.1, AL133335.1, RP11-429P3.2, JUP, TAFA2, CCDC144A, FUS, ZNF396, PRELID3BP5, RASSF2, METTL21A, GRIN2B, AC007163.1, SLC25A33, ZNF281, MORN1, ZBTB7B, RBM5, AC007040.11,
PATL2, HAUS7, DYDC1, HGSNAT, HDLBP, IDUA, AP3B1, RPS4Y2, GOLGA4, SLC75A1, PPP2R2A, ZFX, IMPDH2, SLF1, KLHL32, TNRC6A, HGS, BCL2L2-PABPN1, CSF3R, RAB11AP1, HERC2P9, FBXW4, SPINK8, HERC2P2, PRAMEF35P,
COL24A1, MGAT1, TBC1D10C, PLEKHM1, AC055733.1, OCEL1, SLC26A6, UPF3A, TUBA8, PILRA, HMGB1P30, VCP, ANKMY1, OTUD5, VSNL1, SLC60A2, AC066615.1, SULT6B1, ATP5MGP4, ZDHHC8, EXOC3, AC009950.1, AC109829.2, CHP2, RP11-291L19.1,
SOX13, ART4, RP11-76E16.2, AL137860.1, ZNF209P, PDCD6IP, TTC7A, B9D1, RP13-198D9.4, HAUS5, ADAM10, C1orf210, FBXL3, STYX, LZTS2, RAD23BP3, OR6K1P, RP11-349G13.1, EPC2, FSIP2, CYP2B6, AURKAP1, PIK3R1, NUDT6, ARK2C,
APBA3, RP11-2C24.5, MICU3, RIPOR1, KDM4A, ALPP, RIC3, FUT2BP, RP1-99E18.2, DMBT1L1, RNGTT, TMEM220, WFDC11, RP11-646I6.3, GNL3, FRMPD1, IFRD1, AAR2, AC010287.1, RP11-301A5.2, EFTUD2, RP11-57G10.1, NIFKP2, TRIP4, TMEM218,
AKAP6, ACADVL, DTYMK, ZNF365, BRIX1, UTP14C, ZNF763, PCMTD1P2, ELOCP33, MACO1, CIAO1, AC108925.1, CTNNB1, EIF4EBP2, FSIP1, ARL17A, LACTB, RP9P, TUBA4B, ARL6IP4, AC254944.1, PTGR2, ACACB, C3orf49, AC008810.1,
AL135745.1, AC013399.3, IVD, LNX1, CTD-2410N18.1, PRG4, LYPD4, TVP23A, MAMDC2, ATP9B, TBC1D10A, MATCAP1, RPS2P6, FITM2, SMIM31, NAPEPLD, FRG2DP, CCDC9B, PCSK6, CLIP4, ANKRD13D, ACAA1, KCNE3, TUBA4A, APOC1P1,
ACTR3C, RPL7P61, NR1D2, ATCAY, RFTN2, FHIP2A, OLA1P3, RP11-382D8.5, RP11-156F23.2, MUC1, S100PBP, SUPT20HL1, RIMBP3B, IGBP1P3, CCZ1B, XKR9, NDUFB1, NDUFB1P1, DNAH8, HSPBAP1, RPL23AP22, RP11-481H12.1, ARHGAP19, RP11-641C17.2, HNRNPA1P23
